# Spleen-macrophage

Organism: Homo sapiens
Source: Harmonizome dataset Tabula Sapiens Gene-Cell Associations
Set type: cell type
Association: gene-cell type associations by differential expression of gene across cell types
Measurement: gene expression by RNA-seq

macrophage from spleen associated with CL_0000235 (Tabula Sapiens)

Genes (100):
- SLC40A1 (solute carrier family 40 member 1)
- KCNJ10 (potassium inwardly rectifying channel subfamily J member 10)
- NDST3 (N-deacetylase and N-sulfotransferase 3)
- FFAR3 (free fatty acid receptor 3)
- SPIC (Spi-C transcription factor)
- CD5L (CD5 molecule like)
- SIGLEC12 (sialic acid binding Ig like lectin 12)
- EBI3 (Epstein-Barr virus induced 3)
- AURKC (aurora kinase C)
- CCL24 (C-C motif chemokine ligand 24)
- VCAM1 (vascular cell adhesion molecule 1)
- PPM1N (protein phosphatase, Mg2+/Mn2+ dependent 1N (putative))
- SDC3 (syndecan 3)
- CMKLR1 (chemerin chemokine-like receptor 1)
- TMEM26 (transmembrane protein 26)
- MMP19 (matrix metallopeptidase 19)
- GFRA2 (GDNF family receptor alpha 2)
- DLGAP3 (DLG associated protein 3)
- ITGA9 (integrin subunit alpha 9)
- P2RY13 (purinergic receptor P2Y13)
- HMOX1 (heme oxygenase 1)
- IGSF6 (immunoglobulin superfamily member 6)
- CLIC2 (CLIC family member 2)
- PPP1R3G (protein phosphatase 1 regulatory subunit 3G)
- CETP (cholesteryl ester transfer protein)
- IL10 (interleukin 10)
- IGSF21 (immunoglobin superfamily member 21)
- IL18BP (interleukin 18 binding protein)
- MCOLN1 (mucolipin TRP cation channel 1)
- LILRB1 (leukocyte immunoglobulin like receptor B1)
- FGL2 (fibrinogen like 2)
- CD163L1 (CD163 molecule like 1)
- CD4 (CD4 molecule)
- MPEG1 (macrophage expressed 1)
- PIF1 (PIF1 5'-to-3' DNA helicase)
- SARM1 (sterile alpha and TIR motif containing 1)
- AOAH (acyloxyacyl hydrolase)
- PLA2G7 (phospholipase A2 group VII)
- DSCAM (DS cell adhesion molecule)
- CD72 (CD72 molecule)
- CSF1R (colony stimulating factor 1 receptor)
- PLA2G2D (phospholipase A2 group IID)
- SIGLEC16 (sialic acid binding Ig like lectin 16 (gene/pseudogene))
- TBATA (thymus, brain and testes associated)
- IFNAR2 (interferon alpha and beta receptor subunit 2)
- LAG3 (lymphocyte activating 3)
- CD300A (CD300a molecule)
- NAIP (NLR family apoptosis inhibitory protein)
- DAPK1 (death associated protein kinase 1)
- NR1H3 (nuclear receptor subfamily 1 group H member 3)
- APBA1 (amyloid beta precursor protein binding family A member 1)
- RNASET2 (ribonuclease T2)
- FRMD4A (FERM domain containing 4A)
- CFP (complement factor properdin)
- SMPDL3A (sphingomyelin phosphodiesterase acid like 3A)
- TTYH2 (tweety family member 2)
- SIGLEC11 (sialic acid binding Ig like lectin 11)
- BLVRA (biliverdin reductase A)
- GCLC (glutamate-cysteine ligase catalytic subunit)
- LGMN (legumain)
- NAAA (N-acylethanolamine acid amidase)
- CREG1 (cellular repressor of E1A stimulated genes 1)
- ITGAD (integrin subunit alpha D)
- LGALS8 (galectin 8)
- PIEZO2 (piezo type mechanosensitive ion channel component 2)
- SLC7A8 (solute carrier family 7 member 8)
- ARL4C (ARF like GTPase 4C)
- CLEC4F (C-type lectin domain family 4 member F)
- VOPP1 (VOPP1 WW domain binding protein)
- SNX18 (sorting nexin 18)
- CPVL (carboxypeptidase vitellogenic like)
- MERTK (MER proto-oncogene, tyrosine kinase)
- TXNDC16 (thioredoxin domain containing 16)
- CD68 (CD68 molecule)
- KCNJ2 (potassium inwardly rectifying channel subfamily J member 2)
- PTPRJ (protein tyrosine phosphatase receptor type J)
- C1QC (complement C1q C chain)
- RNF144B (ring finger protein 144B)
- CD80 (CD80 molecule)
- SCN1B (sodium voltage-gated channel beta subunit 1)
- TMEM37 (transmembrane protein 37)
- PPT1 (palmitoyl-protein thioesterase 1)
- RAB20 (RAB20, member RAS oncogene family)
- SIGLEC7 (sialic acid binding Ig like lectin 7)
- C5AR2 (complement C5a receptor 2)
- CCL4L2 (C-C motif chemokine ligand 4 like 2)
- GCNT1 (glucosaminyl (N-acetyl) transferase 1)
- NDST2 (N-deacetylase and N-sulfotransferase 2)
- ADGRE2 (adhesion G protein-coupled receptor E2)
- SCIMP (SLP adaptor and CSK interacting membrane protein)
- AMPD2 (adenosine monophosphate deaminase 2)
- SLC46A1 (solute carrier family 46 member 1)
- ZNF331 (zinc finger protein 331)
- RAB39A (RAB39A, member RAS oncogene family)
- IL18 (interleukin 18)
- ABCA1 (ATP binding cassette subfamily A member 1)
- CABP4 (calcium binding protein 4)
- PIK3AP1 (phosphoinositide-3-kinase adaptor protein 1)
- C1QA (complement C1q A chain)
- WWP1 (WW domain containing E3 ubiquitin protein ligase 1)
